# proteasome-mediated ubiquitin-dependent protein catabolic process (GO:0043161)

Organism: Rattus norvegicus
Source: miEAA, GO Annotations indirect mature

microRNAs (14):
rno-miR-200a-3p rno-miR-34a-5p rno-miR-142-5p rno-miR-138-5p rno-miR-133a-3p rno-miR-21-5p rno-miR-503-5p rno-miR-199a-5p rno-miR-29a-3p rno-miR-23a-3p rno-miR-27a-3p rno-miR-140-5p rno-miR-93-5p rno-miR-9a-5p
